GO term: cellular response to insulin stimulus
Species: Gallus gallus
Database: Gene Ontology annotations
Description: Any process that results in a change in state or activity of a cell (in terms of movement, secretion, enzyme production, gene expression, etc.) as a result of an insulin stimulus. Insulin is a polypeptide hormone produced by the islets of Langerhans of the pancreas in mammals, and by the homologous organs of other organisms.
Identifier: GO:0032869
Parent terms: is a response to insulin; is a cellular response to peptide hormone stimulus
Child terms with annotated genes: insulin receptor signaling pathway (34); glucose import in response to insulin stimulus (1)
Aspect: biological process
Evidence codes: IBA biological aspect of ancestor; IEA electronic annotation; IEP expression pattern; IMP mutant phenotype; ISS sequence or structural similarity

Genes annotated directly (8):
- PCK2 (phosphoenolpyruvate carboxykinase 2, mitochondrial): involved in, IEP PMID:8399801; IEA; IBA
- INHBB (inhibin beta B subunit): involved in, ISS; IEA
- RAB10 (RAB10, member RAS oncogene family): involved in, IEA; ISS
- PRKCI (protein kinase C iota): involved in, IBA; IEA
- PCK1 (phosphoenolpyruvate carboxykinase 1): involved in, IEP PMID:8399801; IBA; IEA
- MYO5A (myosin VA): involved in, ISS
- BGLAP (bone gamma-carboxyglutamate protein): involved in, ISS
- PIK3AP1 (phosphoinositide-3-kinase adaptor protein 1): involved in, IMP PMID:17029674

Genes annotated directly: involved in, IEA (29):
A0A8V0YJ50, CAPN10, CPEB2, ENPP1, EPRS, FOXO1, GOT1, GPLD1, HDAC9, INPP5K, INSR, KAT2B, LOC101750560, LOC107051846, MAPKAP1, MTOR, OTOP1, PARP1, PCSK9, PIK3R1, PIK3R2, POU4F2, PRKDC, RAB31, RB1,
RHOQ, SLC25A33, SYAP1, TBC1D4

Genes annotated directly: involved in, IBA (10):
- INSIG1 (insulin induced gene 1)
- PRKCZ (protein kinase C zeta)
- LPIN2 (lipin 2)
- RPS6KB1 (ribosomal protein S6 kinase B1)
- A0A8V0X5D3
- INSIG2 (insulin induced gene 2)
- LPIN1 (lipin 1)
- DENND4C (DENN domain containing 4C)
- PKLR (pyruvate kinase, liver and RBC)
- TUSC5 (tumor suppressor candidate 5)

Further genes annotated to more specific terms (26):
- FER (fer (fps/fes related) tyrosine kinase)
- GRB14 (growth factor receptor bound protein 14)
- IGF1R (insulin like growth factor 1 receptor)
- DNAI1 (dynein axonemal intermediate chain 1)
- GRB10 (growth factor receptor bound protein 10)
- SOCS7 (suppressor of cytokine signaling 7)
- A0A8V0XX09
- ZDHHC7 (zinc finger DHHC-type containing 7)
- C2CD5 (C2 calcium dependent domain containing 5)
- SHC1 (SHC adaptor protein 1)
- SOS2 (SOS Ras/Rho guanine nucleotide exchange factor 2)
- BCAR3 (BCAR3 adaptor protein, NSP family member)
- PDK4 (pyruvate dehydrogenase kinase 4)
- PIK3R3 (phosphoinositide-3-kinase regulatory subunit 3)
- INSRR (insulin receptor related receptor)
- HRAS (HRas proto-oncogene, GTPase)
- FOXO4 (forkhead box O4)
- IGF1 (insulin like growth factor 1)
- APC (APC, WNT signaling pathway regulator)
- GRB2 (growth factor receptor bound protein 2)
- RAF1 (Raf-1 proto-oncogene, serine/threonine kinase)
- MAPK3 (mitogen-activated protein kinase 3)
- IRS4 (insulin receptor substrate 4)
- CAV2 (caveolin 2)
- STXBP4 (syntaxin binding protein 4)
- IGF2 (insulin like growth factor 2)
